H3K27ac_bone marrow macrophage_mm9_1
Mus musculus (genes given as human orthologs), Harmonizome dataset ENCODE Histone Modification Site Profiles

Set type: histone modification site profile
Association: gene-histone modification site profile associations by modification of histone near gene in cell line
Measurement: histone DNA-binding by ChIP-seq

Genes (2163):
AAAS, AACS, AAGAB, AAK1, AAMDC, AAMP, AAR2, AARS1, AARS2, AASDH, AASDHPPT, AATF, ABCA1, ABCA3, ABCA4, ABCA6, ABCA7, ABCA8, ABCA9, ABCB10, ABCB4, ABCB7, ABCB8, ABCC10, ABCC3,
ABCC5, ABCD1, ABCD2, ABCD3, ABCD4, ABCE1, ABCF1, ABCF2, ABCF3, ABCG1, ABCG2, ABHD1, ABHD10, ABHD11, ABHD12, ABHD13, ABHD14A, ABHD14B, ABHD15, ABHD16A, ABHD17A, ABHD17B, ABHD17C, ABHD4, ABHD5,
ABHD8, ABI1, ABI2, ABI3, ABL1, ABL2, ABLIM2, ABR, ABRACL, ABT1, ABTB1, ACAA1, ACAA2, ACAD10, ACAD11, ACAD8, ACADL, ACADM, ACADS, ACADSB, ACADVL, ACAP2, ACAP3, ACAT1, ACAT2,
ACBD3, ACBD5, ACBD6, ACCS, ACD, ACER3, ACIN1, ACLY, ACO1, ACO2, ACOT13, ACOT2, ACOT7, ACOT8, ACOT9, ACOX1, ACOX3, ACP1, ACP6, ACSF2, ACSL1, ACSL3, ACSL4, ACSL5, ACSS2,
ACTA2, ACTG1, ACTL6A, ACTMAP, ACTN1, ACTN4, ACTR10, ACTR1A, ACTR1B, ACTR2, ACTR3, ACTR3B, ACTR5, ACTR6, ACTR8, ACTRT3, ACVR1, ACVR1B, ACVR2A, ACVR2B, ACY1, ACYP1, ADAM10, ADAM17, ADAM8,
ADAM9, ADAMTS1, ADAMTS13, ADAMTS6, ADAP1, ADAP2, ADAT3, ADCK1, ADCK2, ADCK5, ADCY9, ADD1, ADD3, ADGRE1, ADGRE5, ADH5, ADHFE1, ADI1, ADIPOR1, ADISSP, ADK, ADNP, ADNP2, ADO, ADPGK,
ADPRH, ADPRM, ADPRS, ADRA1A, ADRB2, ADRM1, ADSL, ADSS2, AEBP2, AFF1, AFF4, AFG3L1P, AFG3L2, AFTPH, AGA, AGAP3, AGBL3, AGBL5, AGFG1, AGFG2, AGGF1, AGK, AGL, AGMO, AGO1,
AGO2, AGO3, AGPAT1, AGPAT2, AGPAT4, AGPAT5, AGPS, AGTPBP1, AGTRAP, AHCTF1, AHCY, AHCYL1, AHCYL2, AHI1, AHNAK, AHSA1, AHSA2P, AICDA, AIFM1, AIFM2, AIM2, AIMP1, AIMP2, AIRIM, AIRN,
AJUBA, AK2, AK3, AK8, AKAP1, AKAP10, AKAP11, AKAP13, AKAP3, AKAP8, AKAP8L, AKAP9, AKIP1, AKIRIN1, AKIRIN2, AKNA, AKR1A1, AKR1B1, AKR1B10, AKR1E2, AKR7A2, AKT1, AKT1S1, AKT2, ALAD,
ALAS1, ALDH16A1, ALDH18A1, ALDH1L1, ALDH2, ALDH3A2, ALDH3B1, ALDH4A1, ALDH6A1, ALDH7A1, ALDH9A1, ALDOA, ALDOC, ALG1, ALG10B, ALG12, ALG13, ALG14, ALG2, ALG3, ALG5, ALG8, ALG9, ALKBH1, ALKBH2,
ALKBH4, ALKBH5, ALKBH6, ALMS1, ALOX5, ALPK1, ALS2, ALYREF, AMACR, AMBRA1, AMD1, AMD1P2, AMDHD2, AMER1, AMFR, AMMECR1, AMMECR1L, AMN1, AMOTL1, AMPD2, AMPD3, AMZ2, ANAPC1, ANAPC10, ANAPC11,
ANAPC13, ANAPC15, ANAPC16, ANAPC2, ANAPC4, ANAPC5, ANAPC7, ANGPT2, ANGPTL3, ANGPTL4, ANGPTL6, ANGPTL7, ANKFY1, ANKH, ANKHD1, ANKIB1, ANKLE1, ANKLE2, ANKMY2, ANKRA2, ANKRD10, ANKRD11, ANKRD12, ANKRD13A, ANKRD13B,
ANKRD13C, ANKRD13D, ANKRD16, ANKRD17, ANKRD2, ANKRD24, ANKRD28, ANKRD34A, ANKRD37, ANKRD40, ANKRD42, ANKRD49, ANKRD50, ANKRD52, ANKS1A, ANKS3, ANKZF1, ANLN, ANO6, ANP32A, ANP32B, ANP32E, ANTXR2, ANXA1, ANXA2,
ANXA3, ANXA5, ANXA7, AOAH, AP1AR, AP1G1, AP1G2, AP1M1, AP1S1, AP1S2, AP2A1, AP2A2, AP2B1, AP2M1, AP2S1, AP3B1, AP3D1, AP3M1, AP3S1, AP3S2, AP4B1, AP4E1, AP4M1, AP4S1, AP5B1,
AP5M1, AP5S1, AP5Z1, APAF1, APBA3, APBB1IP, APBB2, APBB3, APC, APEX1, APEX2, APH1A, APH1B, API5, APIP, APLP2, APMAP, APOA2, APOBEC1, APOBR, APOC2, APOE, APOOL, APP, APPBP2,
APPL1, APPL2, APRT, APTX, AQP11, ARAF, ARAP1, ARAP3, ARC, ARCN1, AREL1, ARF1, ARF3, ARF4, ARF6, ARFGAP1, ARFGAP2, ARFGEF1, ARFGEF2, ARFGEF3, ARFIP1, ARFIP2, ARFRP1, ARG1, ARGLU1,
ARHGAP1, ARHGAP10, ARHGAP11A, ARHGAP12, ARHGAP15, ARHGAP17, ARHGAP18, ARHGAP19, ARHGAP21, ARHGAP22, ARHGAP24, ARHGAP25, ARHGAP30, ARHGAP31, ARHGAP35, ARHGAP39, ARHGAP4, ARHGAP9, ARHGDIA, ARHGDIB, ARHGEF1, ARHGEF11, ARHGEF39, ARHGEF4, ARHGEF6,
ARHGEF9, ARID1B, ARID2, ARID3A, ARID4A, ARID4B, ARID5A, ARID5B, ARIH1, ARIH2, ARK2N, ARL1, ARL11, ARL14EP, ARL15, ARL2, ARL4A, ARL4C, ARL4D, ARL5A, ARL5B, ARL6, ARL6IP1, ARL6IP4, ARL6IP5,
ARL6IP6, ARL8A, ARL8B, ARMC1, ARMC10, ARMC5, ARMC6, ARMC7, ARMC8, ARMC9, ARMCX3, ARMCX5, ARMH1, ARMH3, ARNT, ARPC1A, ARPC1B, ARPC2, ARPC3, ARPC4, ARPC5, ARPC5L, ARPP19, ARRB1, ARRB2,
ARRDC1, ARRDC2, ARRDC3, ARRDC4, ARSA, ARSB, ARSG, ARSK, ART3, ARV1, ASAH1, ASAP1, ASB10, ASB3, ASB6, ASB7, ASCC1, ASCC2, ASCC3, ASCL2, ASF1A, ASGR2, ASL, ASNSD1, ASPA,
ASPH, ASPM, ASPSCR1, ASTE1, ASXL1, ASXL2, ATAD1, ATAD2, ATAD2B, ATAD3A, ATAD5, ATAT1, ATE1, ATF1, ATF2, ATF3, ATF4, ATF5, ATF6, ATF6B, ATF7, ATF7IP, ATG10, ATG101, ATG12,
ATG13, ATG14, ATG16L1, ATG16L2, ATG2A, ATG2B, ATG3, ATG4A, ATG4B, ATG4C, ATG5, ATG7, ATG9A, ATIC, ATL1, ATL2, ATL3, ATM, ATOX1, ATP10D, ATP11B, ATP11C, ATP13A1, ATP13A3, ATP1A3,
ATP1B3, ATP2A2, ATP2B1, ATP5F1A, ATP5F1B, ATP5F1C, ATP5F1D, ATP5F1E, ATP5IF1, ATP5MC1, ATP5MC2, ATP5MC3, ATP5ME, ATP5MF, ATP5MG, ATP5MJ, ATP5PB, ATP5PD, ATP5PF, ATP5PO, ATP6AP1, ATP6AP2, ATP6V0A1, ATP6V0A2, ATP6V0B,
ATP6V0D1, ATP6V0E1, ATP6V1A, ATP6V1B2, ATP6V1C1, ATP6V1D, ATP6V1E1, ATP6V1F, ATP6V1G1, ATP6V1G2, ATP6V1H, ATP7A, ATP8A1, ATP8B2, ATP8B4, ATP9B, ATPAF1, ATPAF2, ATR, ATRAID, ATRIP, ATRNL1, ATRX, ATXN1, ATXN10,
ATXN1L, ATXN2, ATXN2L, ATXN3, ATXN7, ATXN7L1, ATXN7L2, ATXN7L3, ATXN7L3B, AUH, AUP1, AURKA, AURKAIP1, AURKB, AVEN, AVL9, AVPI1, AXIN1, AZI2, AZIN1, B2M, B3GALNT1, B3GALNT2, B3GALT6, B3GAT3,
B3GLCT, B3GNT1, B3GNT2, B3GNT6, B3GNT8, B4GALNT1, B4GALT1, B4GALT3, B4GALT5, B4GALT6, B4GALT7, B9D1, B9D2, BABAM1, BABAM2, BACH1, BAD, BAG1, BAG2, BAG3, BAG4, BAG5, BAG6, BAHCC1, BAHD1,
BAIAP2, BAK1, BANF1, BANK1, BANP, BAP1, BARD1, BASP1, BAX, BAZ1A, BAZ1B, BAZ2A, BAZ2B, BBC3, BBIP1, BBS10, BBS12, BBS2, BBS4, BBX, BCAP29, BCAS2, BCAS3, BCAT2, BCCIP,
BCDIN3D, BCKDHA, BCKDK, BCL10, BCL2, BCL2A1, BCL2L1, BCL2L11, BCL2L12, BCL2L13, BCL2L2, BCL3, BCL6, BCL7A, BCL7B, BCL7C, BCL9, BCLAF1, BCO2, BCOR, BCS1L, BDP1, BECN1, BEND3, BEND4,
BET1, BET1L, BFAR, BHLHE40, BHLHE41, BICD2, BID, BIN1, BIN2, BIN3, BIRC3, BIRC5, BIRC6, BIVM, BKGD, BLCAP, BLM, BLMH, BLNK, BLOC1S1, BLOC1S3, BLOC1S4, BLOC1S5, BLOC1S6, BLVRA,
BLVRB, BLZF1, BMAL1, BMF, BMI1, BMP2K, BMPR1A, BMPR2, BMS1, BMX, BNIP1, BNIP2, BNIP3, BNIP3L, BOD1L1, BOLA1, BOLA2, BOP1, BORA, BORCS6, BORCS7, BPHL, BPNT1, BPTF, BRAF,
BRAP, BRAT1, BRCA1, BRCA2, BRCC3, BRD1, BRD2, BRD3, BRD4, BRD7, BRD8, BRD9, BRF1, BRI3BP, BRIP1, BRIX1, BRK1, BRMS1, BRMS1L, BRPF1, BRPF3, BRWD1, BRWD3, BSCL2, BSDC1,
BSG, BST2, BTAF1, BTBD1, BTBD10, BTBD19, BTBD2, BTBD6, BTBD7, BTBD8, BTBD9, BTD, BTF3, BTF3L4, BTG1, BTG2, BTK, BTNL2, BUB1, BUB1B, BUB3, BUD13, BUD31, BYSL, BZW1,
BZW2, C10orf105, C10orf71, C10orf88, C11orf24, C11orf58, C11orf65, C11orf68, C11orf71, C12orf43, C12orf57, C12orf60, C14orf119, C14orf93, C15orf40, C15orf61, C16orf46, C16orf54, C16orf90, C17orf100, C17orf107, C17orf58, C17orf75, C18ORF21, C18orf32,
C18orf54, C19orf12, C19orf25, C19orf38, C19orf47, C19orf53, C19orf81, C1D, C1GALT1, C1GALT1C1, C1orf159, C1orf162, C1orf174, C1orf21, C1orf216, C1orf35, C1orf52, C1orf54, C1orf74, C1QA, C1QB, C1QBP, C1RL, C2, C21orf91,
C2CD2, C2CD2L, C2CD3, C2CD5, C2orf42, C2orf68, C2orf76, C3, C3AR1, C3orf38, C4orf33, C5AR1, C5AR2, C5orf15, C5orf22, C5orf24, C5orf34, C5orf52, C5orf63, C6orf118, C6orf120, C6orf136, C6orf141, C6orf47, C6orf62,
C6orf89, C7orf25, C8G, C8orf33, C8orf58, C8orf76, C8orf82, C9orf40, C9orf43, C9orf72, C9orf78, C9orf85, CA13, CA6, CAAP1, CAB39, CAB39L, CABIN1, CABYR, CACFD1, CACNA1A, CACNB1, CACTIN, CACUL1, CACYBP,
CADM1, CAGE1, CALCRL, CALD1, CALHM2, CALM1, CALM2, CALM3, CALR, CALU, CAMK1, CAMK1D, CAMK2D, CAMK2G, CAMK2N2, CAMKK2, CAMKMT, CAMLG, CAMSAP2, CAMTA1, CAMTA2, CAND1, CANT1, CANX, CAP1,
CAPG, CAPN10, CAPN2, CAPN3, CAPN7, CAPNS1, CAPRIN1, CAPZA1, CAPZA2, CAPZB, CARD19, CARD6, CARD9, CARF, CARM1, CARNMT1, CARS1, CARS2, CASC3, CASD1, CASK, CASP1, CASP2, CASP3, CASP4,
CASP6, CASP7, CASP8, CASP8AP2, CASP9, CASS4, CAST, CAT, CATSPER2, CATSPERD, CAV2, CBFA2T2, CBFB, CBL, CBLB, CBLL1, CBLN3, CBR4, CBX1, CBX3, CBX4, CBX5, CBX8, CBY1, CC2D1B,
CCAR1, CCAR2, CCDC106, CCDC107, CCDC112, CCDC117, CCDC12, CCDC122, CCDC124, CCDC126, CCDC127, CCDC134, CCDC137, CCDC138, CCDC14, CCDC142, CCDC146, CCDC148, CCDC15, CCDC157, CCDC159, CCDC166, CCDC17, CCDC171, CCDC174,
CCDC18, CCDC180, CCDC181, CCDC22, CCDC25, CCDC28A, CCDC28B, CCDC34, CCDC40, CCDC43, CCDC47, CCDC50, CCDC51, CCDC57, CCDC59, CCDC6, CCDC62, CCDC71, CCDC71L, CCDC77, CCDC78, CCDC85B, CCDC86, CCDC88A, CCDC88B,
CCDC9, CCDC90B, CCDC91, CCDC93, CCDC97, CCL2, CCL25, CCL3, CCL4, CCL7, CCM2, CCNA2, CCNB1, CCNB2, CCNC, CCND1, CCND3, CCNE1, CCNE2, CCNF, CCNG1, CCNG2, CCNH, CCNI, CCNJ,
CCNK, CCNL1, CCNL2, CCNT1, CCNT2, CCNY, CCP110, CCPG1, CCR1, CCR2, CCR3, CCRL2, CCSAP, CCSER2, CCT2, CCT3, CCT4, CCT5, CCT6A, CCT6B, CCT7, CCT8, CCZ1, CD101, CD14,
CD151, CD164, CD180, CD1D, CD200R1, CD244, CD274, CD276, CD28, CD2AP, CD2BP2, CD300A, CD300C, CD300E, CD300LD, CD300LF, CD302, CD33, CD37, CD40, CD44, CD47, CD48, CD5, CD52,
CD53, CD63, CD68, CD69, CD72, CD74, CD80, CD81, CD82, CD83, CD84, CD86, CD9, CD93, CD99L2, CDADC1, CDAN1, CDC123, CDC14A, CDC14B, CDC16, CDC20, CDC23, CDC25A, CDC25B,
CDC26, CDC27, CDC34, CDC37, CDC37L1, CDC40, CDC42, CDC42BPB, CDC42EP2, CDC42EP3, CDC42EP4, CDC42SE1, CDC42SE2, CDC45, CDC5L, CDC6, CDC7, CDC73, CDCA2, CDCA3, CDCA4, CDCA5, CDCA7, CDCA7L, CDCA8,
CDIN1, CDIP1, CDIPT, CDK1, CDK10, CDK11B, CDK12, CDK13, CDK14, CDK15, CDK16, CDK17, CDK18, CDK19, CDK2, CDK20, CDK2AP1, CDK2AP2, CDK4, CDK5, CDK5R1, CDK5RAP1, CDK5RAP2, CDK6, CDK7,
CDK8, CDKAL1, CDKL2, CDKL3, CDKL4, CDKL5, CDKN1A, CDKN1B, CDKN2A, CDKN2AIP, CDKN2B, CDKN2C, CDNF, CDPF1, CDR2, CDS1, CDS2, CDT1, CDV3, CDYL2, CEBPA, CEBPB, CEBPD, CEBPE, CEBPG,
CEBPZ, CELA1, CELF1, CENATAC, CENPA, CENPB, CENPC, CENPE, CENPI, CENPK, CENPL, CENPN, CENPO, CENPP, CENPQ, CENPS, CENPT, CENPU, CENPV, CENPW, CEP120, CEP128, CEP15, CEP162, CEP164,
CEP19, CEP192, CEP250, CEP290, CEP295, CEP350, CEP41, CEP44, CEP57, CEP57L1, CEP63, CEP68, CEP70, CEP72, CEP76, CEP78, CEP83, CEP85, CEP85L, CEP95, CEPT1, CERS5, CERS6, CERT1, CETN1,
CETN2, CETN3, CFAP119, CFAP20, CFAP210, CFAP298, CFAP410, CFAP418, CFAP52, CFAP57, CFAP58, CFAP68, CFAP96, CFH, CFL1, CFL2, CFLAR, CFP, CGGBP1, CGRRF1, CHAC2, CHAF1A, CHAF1B, CHAMP1, CHCHD1,
CHCHD2, CHCHD3, CHCHD4, CHCHD5, CHD1, CHD1L, CHD2, CHD6, CHD7, CHEK1, CHEK2, CHERP, CHFR, CHIC2, CHID1, CHKA, CHKB, CHLSN, CHM, CHMP1A, CHMP1B, CHMP2A, CHMP3, CHMP4B, CHMP5,
CHMP6, CHORDC1, CHP1, CHPF2, CHRAC1, CHST14, CHST3, CHSY1, CHTF8, CHTOP, CHUK, CHURC1, CIAO1, CIAPIN1, CIART, CIB1, CIC, CIITA, CINP, CIRSR, CISD1, CISD2, CISD3, CITED2, CIZ1,
CKAP2, CKAP2L, CKB, CKLF, CKS1B, CKS2, CLASP1, CLASP2, CLASRP, CLCA4, CLCC1, CLCN2, CLCN3, CLCN4, CLCN5, CLDN25, CLEC10A, CLEC11A, CLEC12A, CLEC2D, CLEC4A, CLEC4C, CLEC4D, CLEC4E, CLEC5A,
CLEC6A, CLEC7A, CLEC9A, CLHC1, CLIC1, CLIC4, CLINT1, CLIP1, CLIP2, CLK1, CLK2, CLK3, CLK4, CLN3, CLN5, CLN6, CLN8, CLNS1A, CLOCK, CLP1, CLPP, CLPTM1L, CLPX, CLTA, CLTB,
CLTC, CLUH, CMAS, CMC1, CMC2, CMIP, CMKLR1, CMPK1, CMSS1, CMTM3, CMTM6, CMTM7, CMTR1, CNBD2, CNBP, CNDP2, CNEP1R1, CNIH1, CNIH4, CNKSR3, CNNM2, CNNM3, CNNM4, CNOT1, CNOT10,
CNOT11, CNOT2, CNOT3, CNOT4, CNOT6, CNOT6L, CNOT8, CNP, CNPPD1, CNPY2, CNPY3, CNPY4, CNRIP1, CNST, CNTD1, CNTROB, COA3, COA4, COA6, COA7, COA8, COASY, COG1, COG3, COG4,
COG5, COG7, COG8, COIL, COL4A5, COL4A6, COLEC12, COMMD1, COMMD10, COMMD2, COMMD3, COMMD4, COMMD5, COMMD6, COMMD7, COMMD8, COMMD9, COMT, COMTD1, COPA, COPB1, COPE, COPG2, COPS2, COPS3,
COPS4, COPS5, COPS6, COPS7A, COPS8, COPZ1, COQ10A, COQ10B, COQ3, COQ4, COQ5, COQ7, COQ8B, COQ9, CORO1A, CORO1B, CORO1C, CORO7, COTL1, COX10, COX11, COX14, COX15, COX16, COX17,
COX18, COX19, COX20, COX4I1, COX5A, COX5B, COX6A1, COX6A2, COX6B1, COX6C, COX7A1, COX7A2, COX7A2L, COX7B, COX7C, COX8A, CP, CPD, CPEB2, CPEB3, CPEB4, CPLANE1, CPNE1, CPPED1, CPQ,
CPSF1, CPSF2, CPSF3, CPSF4, CPSF6, CPSF7, CPT1B, CPT2, CR1L, CRACR2B, CRADD, CRAMP1, CRAT, CRB3, CRCP, CREB1, CREB3, CREB5, CREBBP, CREBL2, CREBRF, CREBZF, CRELD1, CRELD2, CRIM1,
CRK, CRKL, CRLF2, CRLF3, CRLS1, CROCC, CROT, CRTAP, CRTC1, CRTC2, CRTC3, CRY1, CRY2, CRYL1, CRYZ, CRYZL1, CS, CSDE1, CSE1L, CSF1, CSF2RA, CSF2RB, CSF2RBP1, CSF3R, CSGALNACT2,
CSK, CSNK1A1, CSNK1D, CSNK1E, CSNK1G1, CSNK1G2, CSNK1G3, CSNK2A1, CSNK2B, CSPP1, CSRP1, CST3, CSTB, CSTF1, CSTF2, CSTF2T, CSTF3, CTBP1, CTBP2, CTBS, CTC1, CTCF, CTDNEP1, CTDP1, CTDSP1,
CTDSP2, CTDSPL, CTDSPL2, CTNNA1, CTNNB1, CTNND1, CTNS, CTPS1, CTPS2, CTR9, CTSA, CTSC, CTSD, CTSE, CTSF, CTSH, CTSK, CTSL, CTSO, CTSS, CTSZ, CTTNBP2NL, CTU1, CTU2, CUEDC2,
CUL1, CUL2, CUL3, CUL4A, CUL5, CUL7, CUTA, CUTC, CUX1, CWC15, CWC22, CWC25, CWC27, CWF19L1, CWF19L2, CX3CR1, CXCL16, CXCR3, CXCR4, CXorf38, CXXC1, CYB561A3, CYB561D1, CYB561D2, CYB5A,
CYB5B, CYB5D1, CYB5D2, CYB5R1, CYB5R3, CYB5R4, CYBB, CYBC1, CYC1, CYCS, CYFIP1, CYFIP2, CYLD, CYP20A1, CYP27A1, CYP4F2, CYP4F3, CYP4V2, CYP51A1, CYREN, CYSLTR1, CYTH1, CYTH2, CYTH3, CYTIP,
CZIB, D2HGDH, DAAM1, DACT3, DAD1, DAG1, DAGLB, DANCR, DAND5, DAP, DAP3, DAPK3, DAPP1, DARS1, DARS2, DAXX, DAZAP1, DAZAP2, DAZL, DBF4, DBI, DBNL, DBP, DBR1, DCAF10,
DCAF11, DCAF12, DCAF13, DCAF17, DCAF5, DCAF6, DCAF7, DCAF8, DCAKD, DCK, DCLRE1A, DCLRE1B, DCLRE1C, DCP1A, DCP1B, DCP2, DCPH1, DCPS, DCTN1, DCTN2, DCTN4, DCTN5, DCTN6, DCUN1D1, DCUN1D2,
DCUN1D3, DCUN1D5, DCXR, DDB1, DDB2, DDHD1, DDHD2, DDI2, DDIAS, DDIT3, DDIT4, DDOST, DDRGK1, DDX1, DDX11, DDX17, DDX18, DDX19A, DDX20, DDX21, DDX23, DDX24, DDX25, DDX27, DDX28,
DDX31, DDX39A, DDX39B, DDX3X, DDX3Y, DDX42, DDX46, DDX47, DDX49, DDX5, DDX50, DDX52, DDX54, DDX55, DDX56, DDX59, DDX6, DECR2, DEDD, DEDD2, DEF6, DEF8, DEGS1, DEK, DENND1A,
DENND1B, DENND1C, DENND2A, DENND2D, DENND4A, DENND4B, DENND4C, DENND5A, DENND6A, DENND6B, DENR, DEPDC1B, DEPDC5, DEPTOR, DERA, DERL1, DERL2, DESI2, DET1, DGAT1, DGAT2, DGCR2, DGCR8, DGKZ, DGLUCY,
DGUOK, DHCR24, DHCR7, DHDH, DHFR, DHODH, DHPS, DHRS1, DHRS11, DHRS3, DHRS4, DHRS7, DHRS7B, DHRS9, DHX15, DHX16, DHX29, DHX30, DHX33, DHX34, DHX35, DHX37, DHX38, DHX40, DHX58,
DHX8, DHX9, DIAPH1, DICER1, DIDO1, DIMT1, DIP2C, DIPK2A, DIS3, DIS3L, DIS3L2, DISC1, DKC1, DLAT, DLD, DLEU2, DLG1, DLG4, DLGAP5, DLST, DMAC2, DMAC2L, DMTF1, DMXL1, DMXL2,
DNA2, DNAAF1, DNAAF19, DNAAF2, DNAAF4, DNAAF5, DNAAF9, DNAI1, DNAI7, DNAJA1, DNAJA2, DNAJA3, DNAJB1, DNAJB11, DNAJB12, DNAJB14, DNAJB2, DNAJB4, DNAJB6, DNAJB9, DNAJC1, DNAJC10, DNAJC12, DNAJC13, DNAJC14,
DNAJC15, DNAJC16, DNAJC17, DNAJC19, DNAJC2, DNAJC24, DNAJC27, DNAJC3, DNAJC5, DNAJC7, DNAJC8, DNAJC9, DNAL4, DNALI1, DNASE1L1, DNASE2, DNLZ, DNM1L, DNM2, DNM3OS, DNMT1, DNMT3A, DNPEP, DNTTIP1, DNTTIP2,
DOCK1, DOCK10, DOCK11, DOCK2, DOCK3, DOCK4, DOCK5, DOCK7, DOCK8, DOCK9, DOHH, DOK1, DOK2, DOK3, DOLK, DOLPP1, DONSON, DOP1A, DOT1L, DPAGT1, DPCD, DPEP2, DPF2, DPH3, DPH5,
DPH6, DPM1, DPM2, DPP3, DPP7, DPP8, DPP9, DPY19L1, DPY19L4, DPYSL2, DR1, DRAM1, DRAM2, DRAP1, DRC8, DRG1, DRG2, DROSHA, DSCC1, DSE, DSN1, DST, DSTN, DSTYK, DTD2,
DTL, DTNB, DTNBP1, DTWD1, DTWD2, DTX3, DTX3L, DTX4, DTYMK, DUS1L, DUS2, DUS3L, DUS4L, DUSP1, DUSP10, DUSP11, DUSP12, DUSP13B, DUSP16, DUSP18, DUSP19, DUSP2, DUSP22, DUSP23, DUSP28,
DUSP3, DUSP4, DUSP6, DUSP7, DUT, DVL2, DVL3, DXO, DYM, DYNC1H1, DYNC1I2, DYNC1LI1, DYNC1LI2, DYNLL1, DYNLRB1, DYNLT1, DYNLT3, DYRK1A, DYRK1B, DYRK2, DYRK3, DZANK1, DZIP3, E2F1, E2F3,
E2F4, E2F5, E2F8, E4F1, EAF1, EAF2, EAPP, EARS2, EBAG9, EBI3, EBNA1BP2, EBP, EBPL, ECD, ECE1, ECE2, ECH1, ECHDC1, ECHDC3, ECHS1, ECI1, ECI2, ECM1, ECSIT, ECT2,
EDA2R, EDC3, EDEM3, EDF1, EDRF1, EEA1, EED, EEF1A1, EEF1B2, EEF1D, EEF1E1, EEF1G, EEF2, EEF2K, EEF2KMT, EEPD1, EFCAB11, EFCAB14, EFCAB7, EFTUD2, EGLN1, EGLN2, EHBP1, EHBP1L1, EHD1,
EHD4, EHMT1, EHMT2, EID1, EID2, EIF1, EIF1AD, EIF1AX, EIF1B, EIF2A, EIF2AK1, EIF2AK2, EIF2AK3, EIF2AK4, EIF2B1, EIF2D, EIF2S1, EIF2S2, EIF2S3, EIF3A, EIF3B, EMSY, ERG28, ESS2, FAAP20,
FAM174C, FAM241A, FERRY3, FIRRM, FMC1, FSAF1, GET3, GON7, GPAT4, GRK2, GRK3, HAPSTR1, HDIP1, HIKESHI, HPF1, HROB, IFT38, IFTAP, ILRUN, INTS13, INTS15, INTS6L, KAT14, KNL1, KYAT1,
KYAT3, LRMDA, LTAP1, MACIR, MAIP1, MAPDA, MCUB, METTL26, MIA2, MICOS13, MISO1, MIX23, MOSMO, MRNIP, MTNAP1, MTRES1, MTRFR, MYG1, NAXD, NAXE, NCBP3, NDUFAF8, NKAPD1, NOCT, NOPCHAP1,
ODAD3, ODR4, PAXX, PGGHG, PHAF1, PIERCE1, PIERCE2, POLR1G, PRMT2IP, PRXL2C, QNG1, QTGAL, RAB5IF, RADX, RBIS, REX1BD, RIGI, RIMOC1, RMC1, RMP64, RTRAF, RUSF1, SAMTOR, SELENOH, SGF29,
SHLD1, SLC49A4, SLF1, SPACA9, SPOUT1, STEEP1, TASL, TCIM, TEDC1, TEKTIP1, TIMM29, TLE5, TMEM250, TMEM267, TMEM268, TMEM273, TRAPPC14, TRIR, TRMO, TSLIG2, TWNK, UQCC4, UQCC6, UTP25, UTP4,
VMA22, VPS26C, VPS35L, VPS50, VSIR, VXN, WASHC3, WDCP, XTBD1, YJU2, YJU2B, ZFTRAF1, ZSWIM9
